Organism: Homo sapiens
Source: ChEA3 tissue library, colon
Content: genes co-expressed with the factor in samples of this tissue

Co-expressed genes (300):
ZNF891, ZNF383, FRRS1L, SCAND2P, SLC47A1, ZNF470, ZNF549, ZNF850, ZNF527, C2orf92, ZFP14, LRCH3, ZNF765, KCNB1, ZNF506, ZNF571, ZNF611, SSTR2, YIPF4, ZNF26, ZNF774, MPV17L, FAM228B, RP11-586D19.1, ZNF382,
PGBD4, WHAMMP3, ZNF675, ZNF583, ZNF419, RPS6KA5, ZNF347, ZNF793, ZNF445, PDE4DIP, HNRNPA1P54, DNAL1, TMEM192, FAM153CP, ZNF8, DMAC2L, ZC3H6, RNF115, SBF2, CYP17A1, CLN5, SLC35E3, ATP6V0A2, USP8, OLA1P3,
CCDC122, ZNF19, RP11-307A17.2, CYB5R5, TRMT9B, PLEKHA5, CATSPER2, GTF2IP7, CTD-2554C21.2, ZNF791, SLC16A10, KIF6, LRIG2, ATXN3, ZNF813, TTC7B, ZSCAN30, CYP4F8, MAGI2, KIAA2012, KLRD1, ZBTB8B, SAG, ZNF426, GTF2IRD2,
TPTE2P2, ZNF562, CTD-2311M21.2, RP1-274L7.4, SVOP, NPFFR1, MYLK3, MTO1, CSPG4P12, XKR4, ZNF554, FGF13, CCDC30, PDE11A, NANOG, KYNU, HELB, CCDC125, L3MBTL4, HTN1, ZNF480, TSPAN10, PKD1L2, INTU, ZNF766,
NOS2P3, AC110926.4, SHISA9, ZNF788P, MCF2L2, ADAMTSL3, WTIP, SRGAP1, SLITRK5, TRIM56, GABPB2, FTO, RP11-169L17.3, LCLAT1, GOLGA8R, WDPCP, UNC80, LIN28A, ZNF726, ADAM32, SLC7A14, CCDC144A, MPPED2, WDR31, RP5-1000K24.2,
FRK, AC156455.2, ZNF385C, PCDHGA8, ZFP82, ZNF665, CYP27C1, KIAA1328, TPTEP1, SZT2, ZNF529, TMEM116, KIR3DX1, GPALPP1, ZNF626, HTN3, PUS7L, ACOT11, FAM221A, CACNA1A, ZNF542P, YWHAQP5, SV2B, TMEM212, FBXL20,
CFAP92, CA5B, LLNLF-187D8.1, RILPL1, LDHAL6CP, FAM227A, ZNF493, GALR1, C8orf34, MLANA, ADGRD2, ARL10, USP49, ZNF677, CFAP251, FAM241A, TCF23, ADCY2, FBXO48, PKD2L2, PCDHA4, TTC34, ZNF101, ASB3, TOGARAM2,
DENND2C, ZNF667, AP4S1, ANKRD20A5P, PDE6A, ZNF320, FBXO24, CFLAR, SEC14L6, OPRM1, AACS, AL023806.1, ZNF37BP, STK33, TEX9, CFAP74, NEGR1, ZNF333, TRIM73, ZNF154, C2orf81, ZNF814, RP11-9J18.1, DRC8, ZNF225,
TERB1, ZNF674, EFCAB6, BX004987.1, RP11-58E21.1, SLC36A2, ASPA, CYP46A1, CRX, CNKSR3, RP11-454P7.3, OR7D2, SLC25A16, HYDIN, EPB41L4A, CFAP221, CEACAM22P, ZNF713, LINC00680, POU5F2, CDKL5, PXMP4, FAM153B, CYSLTR1, MAB21L3,
ZNF486, LASP1NB, ZBTB8A, CDC20B, TTC6, ZFP30, DNAAF1, SLC1A6, PRDM5, SLC4A8, CA5A, FER1L5, MORN3, ARHGAP28, ZNF268, EFCAB12, TCTN1, PARP15, CECR7, RAD51D, ACBD7, CACNB4, P2RX5-TAX1BP3, GPR82, ZNF670-ZNF695,
PLA2G2C, MTRFR, CARD14, AGO3, VPS53, ACSL6, SCRG1, KIN, SFTPB, SLC25A45, CA14, ZKSCAN3, KLF8, ANKRD20A19P, CCL16, ERVW-1, FAM47E, SCD5, C5AR2, MGAT4C, PDP2, ABRAXAS1, PPP5D1P, OPA3, RP11-455G16.1,
EYS, KCNA7, ANKRD30BP2, TYW5, RPAP2, NEDD4, TCTN2, C12orf76, KCNG4, IDO2, CFAP97D1, CFAP69, SLC27A5, MIPOL1, ODF2L, CIMIP5, ST3GAL2, POTEC, AKR1B15, ST8SIA5, ZNF568, TIGD1, ZFP42, ZNF490, PLEKHD1

Transcription factor: ZNF605 (zinc finger protein 605)
